Organism: Homo sapiens
Source: Harmonizome dataset PFOCR Pathway Figure Associations 2024
Set type: pathway
Association: protein-pathway associations extracted from figures in published literature
Measurement: association by literature curation

Genes (7):
- APC (APC regulator of Wnt signaling pathway)
- CDH2 (cadherin 2)
- CTNNB1 (catenin beta 1)
- LRP5 (LDL receptor related protein 5)
- LRP6 (LDL receptor related protein 6)
- MITF (melanocyte inducing transcription factor)
- TYRP1 (tyrosinase related protein 1)

Gene set: PMC2584165__F2
Highly simplified diagram of signaling pathways involving Beta-catenin that may be relevant for RPE cell morphogenesis and susceptibility to age-related oxidative stress (Pathway Figure Optical Character Recognition, )
Study: PMC2584165
Link: https://pfocr.wikipathways.org/figures/PMC2584165__F2.html
